Organism: Homo sapiens
Source: miEAA, miRPathDB GO Cellular component mature

microRNAs (7):
hsa-miR-124-3p, hsa-miR-133a-3p, hsa-miR-145-5p, hsa-miR-29a-3p, hsa-miR-29b-3p, hsa-miR-29c-3p, hsa-miR-335-5p

microRNA set: extracellular matrix
